microRNA set: positive regulation of apoptotic process involved in morphogenesis (GO:1902339)
Species: Homo sapiens
Database: miEAA, GO Annotations indirect mature

microRNAs (56):
hsa-miR-6884-3p, hsa-miR-19b-3p, hsa-miR-30b-5p, hsa-miR-30c-5p, hsa-miR-519d-5p, hsa-miR-144-3p, hsa-miR-410-3p, hsa-miR-6891-3p, hsa-miR-5006-3p, hsa-miR-129-5p, hsa-miR-200b-3p, hsa-miR-3909, hsa-miR-935, hsa-miR-24-3p, hsa-miR-5088-3p, hsa-miR-4793-5p, hsa-miR-30a-3p, hsa-miR-30a-5p, hsa-miR-34c-5p, hsa-miR-34b-3p, hsa-miR-6761-3p, hsa-miR-4755-5p, hsa-miR-181a-5p, hsa-miR-5196-3p, hsa-miR-101-3p,
hsa-miR-296-5p, hsa-miR-5695, hsa-miR-200c-3p, hsa-miR-23b-3p, hsa-miR-19a-3p, hsa-miR-146a-5p, hsa-miR-27b-3p, hsa-miR-335-3p, hsa-miR-1277-3p, hsa-miR-449a, hsa-miR-6072, hsa-miR-193a-3p, hsa-miR-30e-5p, hsa-miR-34a-5p, hsa-miR-9-5p, hsa-miR-299-3p, hsa-miR-623, hsa-miR-10b-5p, hsa-miR-204-5p, hsa-miR-627-3p, hsa-let-7e-5p, hsa-miR-519e-5p, hsa-miR-515-5p, hsa-miR-30d-5p, hsa-miR-363-3p,
hsa-miR-96-3p, hsa-miR-211-5p, hsa-miR-6852-3p, hsa-miR-326, hsa-miR-193b-3p, hsa-miR-139-5p
